BMERB1 (Homo sapiens): relations recorded in curated interaction databases

BMERB1 interacts with ACTR10 (IntAct/BioGRID) [PMID 28514442, 33961781]; ACTR1A (IntAct/BioGRID) [PMID 28514442]; ACTR1B (IntAct/BioGRID) [PMID 28514442, 33961781]; APEX1 (BioGRID) [PMID 28986522]; ATE1 (IntAct/BioGRID) [PMID 28514442, 33961781]; BFSP1 (IntAct/BioGRID) [PMID 28514442, 33961781]; DCTN1 (IntAct/BioGRID) [PMID 28514442, 33961781]; DCTN4 (IntAct/BioGRID) [PMID 28514442, 33961781]; DCTN6 (IntAct/BioGRID) [PMID 28514442, 33961781]; ENO2 (IntAct/BioGRID/HPRD) [PMID 16169070]; FHL2 (BioGRID) [PMID 33961781]; POLE (IntAct/BioGRID) [PMID 28514442, 33961781]; POLE2 (IntAct/BioGRID) [PMID 28514442, 33961781]; RAPGEF4 (IntAct/BioGRID) [PMID 24722188, 25416956]; SGF29 (IntAct/BioGRID) [PMID 28514442, 33961781]; SPAG9 (IntAct/BioGRID) [PMID 28514442, 33961781]; TCF12 (IntAct/BioGRID) [PMID 25416956]; TRIM25 (BioGRID) [PMID 29117863]; TTC33 (IntAct/BioGRID) [PMID 28514442]; UBE2E3 (BioGRID) [PMID 33961781]; UBR3 (IntAct/BioGRID) [PMID 28514442, 33961781]; WDFY1 (IntAct/BioGRID) [PMID 28514442, 33961781]; ZYG11A (IntAct/BioGRID) [PMID 28514442, 33961781].